periventricular nucleus of hypothalamus
Homo sapiens, Harmonizome dataset TISSUES Text-mining Tissue Protein Expression Evidence Scores

A small nucleus at the base of the hypothalamus, adjacent to the arcuate nucleus. (BRENDA Tissue and Enzyme Source Ontology, BTO_0003795)

Set type: tissue
Association: protein-tissue associations from automated text-mining of biomedical literature
Measurement: association by text-mining

Genes (44):
NPVF, TH, NPY, GAL, SST, NPBWR1, DDC, SIM1, NPSR1, KCNA6, HCRT, ADCYAP1, GFRA1, AGRP, NPFF, PRLR, NPB, PRLH, PNMT, NPAT, FOS, GALP, GNRH2, TXNL4B, KISS1,
NPS, AVP, LEPR, NR3C1, CCK, GAD2, PNOC, MC4R, CCKAR, NTS, PRL, SLC18A2, VIP, HDAC1, ADRB2, GNRH1, GLB1, NPPA, TRH
